GOBP_BLOOD_VESSEL_ENDOTHELIAL_CELL_DIFFERENTIATION
Mus musculus, MSigDB 2026.2.Mm, GO biological process

blood vessel endothelial cell differentiation

Exact source: GO:0060837

Members (12):
Ccm2, Dll1, Flvcr2, Foxj2, Hey1, Hey2, Kdr, Lipa, Notch1, Rbpj, Sptbn4, Tmem100
